Gene list: Vanishing white matter disease
Species: Homo sapiens
Database: Enrichr library DisGeNET
Set type: genes associated with a disease
Resource: https://www.disgenet.org

Genes (9):
EIF2B3 EIF2S2 EIF2B2 EIF2B1 RASGRF1 EIF2B4 EIF2B5 SOS1 ACOT12
